GO term: cellular response to cAMP
Species: Drosophila melanogaster
Database: Gene Ontology annotations
Description: Any process that results in a change in state or activity of a cell (in terms of movement, secretion, enzyme production, gene expression, etc.) as a result of a cAMP (cyclic AMP, adenosine 3',5'-cyclophosphate) stimulus.
Identifier: GO:0071320
Synonyms: cellular response to 3',5' cAMP; cellular response to 3',5'-cAMP; cellular response to adenosine 3',5'-cyclophosphate; cellular response to cyclic AMP
Parent terms: is a response to cAMP; is a cellular response to nitrogen compound; is a cellular response to oxygen-containing compound
Aspect: biological process
Evidence codes: IBA biological aspect of ancestor; IDA direct assay

Genes annotated directly (2):
- Crtc (CREB-regulated transcription coactivator): involved in, IDA PMID:18460334; IBA
- Rap1 (Rap1 GTPase): involved in, IBA
